Organism: Mus musculus
Source: Gene Ontology annotations
Aspect: molecular function
Evidence codes: IBA biological aspect of ancestor; IDA direct assay; IEA electronic annotation; ISO sequence orthology; ISS sequence or structural similarity

Genes annotated directly (10):
- Dgcr8 (DGCR8, microprocessor complex subunit): enables, IDA PMID:28819115; IBA; IEA; ISO
- Stat3 (signal transducer and activator of transcription 3): enables, ISO
- Drosha (drosha, ribonuclease type III): enables, IDA PMID:28819115; IEA; ISO
- Ddx5 (DEAD box helicase 5): enables, ISO
- Smad1 (SMAD family member 1): enables, IDA (has input RNAcentral:URS000075EEC2_10090) PMID:21145505
- Srf (serum response factor): enables, IDA (has input RNAcentral:URS000075A91E_10090) PMID:21303526
- Ddx3x (DEAD box helicase 3, X-linked): enables, IDA PMID:28819115
- Pus10 (pseudouridylate synthase 10): enables, ISS; IEA; ISO
- Ezh2 (enhancer of zeste 2 polycomb repressive complex 2 subunit): enables, IDA PMID:24137001
- Srsf3 (serine and arginine-rich splicing factor 3): enables, IEA; ISO

GO term: primary miRNA binding
Binding to a primary microRNA (pri-miRNA) transcript, an RNA molecule that is processed into a short hairpin-shaped structure called a pre-miRNA and finally into a functional miRNA. Both double-stranded and single-stranded regions of a pri-miRNA are required for binding.
Identifier: GO:0070878
Synonyms: pri-miRNA binding; primary microRNA binding
Parent terms: is a RNA binding
